Organism: Mus musculus
Source: Enrichr library MGI Mammalian Phenotype Level 4 2024
Set type: genes associated with a phenotype
Resource: http://www.informatics.jax.org/

Genes (11):
- Hcst (hematopoietic cell signal transducer)
- Foxn1 (forkhead box N1)
- Cd2ap (CD2-associated protein)
- Esr2 (estrogen receptor 2 (beta))
- Plvap (plasmalemma vesicle associated protein)
- Angpt2 (angiopoietin 2)
- Ifng (interferon gamma)
- Zeb1 (zinc finger E-box binding homeobox 1)
- Dnm1l (dynamin 1-like)
- Trim37 (tripartite motif-containing 37)
- Ivns1abp (influenza virus NS1A binding protein)

Gene set: Ascites MP:0005324
